Organism: Xenopus tropicalis
Source: Alliance of Genome Resources disease annotations
Evidence codes: IEA electronic annotation

Associated genes (2):
- cant1 (calcium activated nucleotidase 1): implicated via orthology, IEA based on CANT1 (Hsa), Cant1 (Mmu)
- xylt1 (xylosyltransferase I): implicated via orthology, IEA based on XYLT1 (Hsa)

Disease: Desbuquois dysplasia
An osteochondrodysplasia characterized by short stature, joint laxity, scoliosis, and advanced carpal ossification with a delta phalanx.
Identifier: DOID:0060462
Synonyms: Desbuquois Syndrome; micromelic dwarfism with vertebral and metaphyseal abnormalities and advanced carpotarsal ossification
Parent terms: is a polydactyly; is a osteochondrodysplasia; is a Heterotopic Ossification; is a Joint Instability; is a Dwarfism; is a Craniofacial Abnormalities
